Organism: Homo sapiens
Source: ChEA3 tissue library, circulatory
Content: genes co-expressed with the factor in samples of this tissue

Co-expressed genes (300):
CRYGC, S100A7P3, OR4K17, OR5J2, OR8B4, RP11-583F24.4, OR10D3, DEFB126, OR6B1, MRM3P1, OR2Y1, SLC6A18, TAAR5, OR11G2, IGHV1OR21-1, AC011513.3, CST9, NLRP4, CATSPER4, OR2T5, RP11-1H8.6, OR2T29, OR52A1, TRAV7, AC007908.1,
CYCTP, DNM1P49, HMHB1, IFNA10, KRTAP9-8, OR7D4, REG3G, RP1-281E18.1, RP11-168J5.2, RP11-408E5.4, RP11-51L5.7, RP11-805L22.1, SOCS2P1, TRIM77BP, ZCCHC13, HNRNPMP2, OR10G1P, RP11-513D4.3, KRTAP4-4, OR4A11P, OR8B8, IQCF5, OR5BS1, GLYCAM1, OR13H1,
RP11-1166P10.8, SNX3P1Y, OR5A1, OR51A7, OR52E2, RP11-88L20.1, OR7G3, OR3A5P, SETD6P1, RP11-3M1.3, KRTAP20-4, OR2T34, TPRX1P1, OR51G1, KRTAP6-3, OR51S1, TRAV25, TRBV25OR9-2, IFNA14, PADI6, OLIG3, VN1R40P, OR2T3, CRYGB, CXorf66,
KRTAP19-3, CCT8L2, OR56A1, GJB1, SPPL2C, VN1R4, KRT76, DEFB118, ZNRF4, OR5D18, OR51A4, OR4X1, FEZF1, KIR2DL1, OR1M1, OR4K14, RP1-81D8.5, KIF2B, MSGN1, OR8K5, TEKTL1, ISX, KCNK16, SLC6A19, KRTAP10-4,
TRIM42, OR4S2, ATOH1, OR13A1, FAM181A, OR4B1, KRTAP10-2, TCP11X1, ZNF648, KRTAP10-8, PRM2, OR4D6, MRGPRG, HTR1A, TM4SF5, RP11-293B20.2, RP11-216M21.9, ACTRT2, RP1-200G19.1, NEUROG3, BPIFB2, OR4S1, IGHV3OR16-15, KIR3DL3, KRT33A,
EIF4E1B, ANHX, AC104451.2, OR14A2, KLK12, KRT85, FRG2EP, OR4D9, OR10H5, KRT71, NXF2, CLDN25, HOXD12, RP3-461F17.2, FAM236A, RFX6, PRL, KIR2DL3, COL6A5, MRGPRX1, KRTAP16-1, FAM231B, KRTAP10-7, LMX1A, INS,
RETNLB, CBY2, FCN2, CYP2A7P1, OR5V1, CDX4, OR8G1, GLYATL3, FAM47A, OR6V1, OR14K1, MS4A18, OR5AR1, CPLX2, LRRC52, SPMIP7, FGF4, RP11-529P9.1, OR5AU1, AC004899.3, LRFN2, OR10G8, WFDC10A, OR2G3, TRAV1-1,
OR52E4, RP5-859I17.3, OR4D10, OR1G1, DEFB119, LGALS16, OR51D1, GPR149, TFAMP2, OR6B2, ZNF971P, OR13C2, TGIF2LX, OR51F2, ALOX15P2, PGLYRP3, RP11-1033H12.3, SLC22A12, MAS1L, OR10P1, APCS, NKX6-3, MORC1, OR4C15, LRRC30,
ALPI, LINC02572, ADGRA1, OR4H12P, RP11-1137G4.4, PSKH2, OR4L1, OR2A14, SPATA31E3P, PITPNM3, RNF17, PCDH8, FAM30B, OR56A3, OR4M1, TGM6, GRXCR1, TCP11X3P, OR4C16, GPR31, NEUROG1, IGLV11-55, TBATA, TUBA3GP, RP11-257I8.1,
TMEM247, OR2AJ1, GPR25, KRTAP24-1, CRHR1, RP11-810K23.6, PDHA2, RP11-719C20.1, SLC22A24, DEFB130A, OR5W2, RP11-1236K1.1, RP11-213L8.1, RP11-21C4.5, GPR32P1, OR52K2, SCGB1D2, OR4C50P, RP11-434J24.3, GARIN3, VN1R92P, OR56B3P, OR10W1, RP11-72I18.1, OR52E8,
GARIN5B, RP11-182J1.11, SLC22A7, RPSAP64, UMOD, LRIT1, TRIM64C, LRRC72, TRIM40, OR11H3P, TRAV29DV5, IL17A, OR5B17, RP11-351O2.2, MUC22, DSCR4, MTND6P16, MTCYBP8, GSTA3, RP11-146P2.1, IGHV3OR16-12, PRSS3P3, LCN8, AVPR1B, RP11-61K20.1,
SLC20A1P3, KRTAP27-1, OR4P4, OR9I1, LL22NC03-123E1.5, CLRN2, PLA2G2F, MMP26, MYF6, PRSS56, OR5BL1P, USH1C, FCF1P4, PRG3, PCARE, PRAMEF12, NPVF, TRBV23OR9-2, HTR3D, PAX7, AC114760.1, RP1-273P12.1, GC, H4C7, OR10H4

Transcription factor: CPXCR1 (CPX chromosome region candidate 1)
